Set: AIDS Dementia Complex
Species: Homo sapiens
Database: Enrichr library DisGeNET
Set type: genes associated with a disease
Resource: https://www.disgenet.org

Genes (39):
ABCB6 ADRB2 APOE CCL2 CCR2 CCR5 CSF2 CXCL10 CXCR4 EDN1 ENPEP FGF2 GLS GLUL GPI HCK IGF1 IL6 ITIH4 KCNA3 KCNK1 LAMC2 MMP2 MMP9 NALCN
NEFL NGF OPRM1 PCNA PTGDS PTGS2 PTPRC RRP8 S100B SLC8A1 SLC8A1-AS1 TGFB1 TNF TP53
